Therapeutic Target Database, clinical trial target

Drugs by highest clinical status
Phase 2: GORALATIDE (modulator)

Synonyms: Cyclin D1 biosynthesis
Target: Cyclin D1 synthesis (CCND1 synthesis)
